TFIIH-class transcription factor complex binding
Rattus norvegicus, Gene Ontology annotations

Binding to a general RNA polymerase II transcription factor belonging to the TFIIH complex, one of the factors involved in formation of the preinitiation complex (PIC) by RNA polymerase II.

Identifier: GO:0001097
Synonyms: TFIIH-class transcription factor binding
Parent terms: is a RNA polymerase II general transcription initiation factor binding
Aspect: molecular function
Evidence codes: IBA biological aspect of ancestor; IEA electronic annotation; ISO sequence orthology

Genes annotated directly (3):
- Gtf2e2 (general transcription factor IIE subunit 2): contributes to, IBA
- Hnrnpu (heterogeneous nuclear ribonucleoprotein U): enables, ISO
- Taf7 (TATA-box binding protein associated factor 7): enables, IEA; ISO
